Organism: Homo sapiens
Source: Enrichr library BioPlex 2017
Set type: proteins that physically interact with the named protein or belong to its complex
Resource: http://bioplex.hms.harvard.edu/

Genes (53):
ADNP, C3, CALML5, CAPG, EVPL, H1-5, H2AC11, HAL, IGHG1, IGHG2, IGKC, IL36G, IVL, KLK10, LGALS7B, PGBD1, POF1B, PPL, SBSN, SCAND1, SCAND3, SERPINB3, SERPINB4, TIMM50, TREX2,
TRIM29, TYMP, ZKSCAN1, ZKSCAN3, ZKSCAN4, ZKSCAN5, ZKSCAN8, ZNF174, ZNF197, ZNF202, ZNF213, ZNF215, ZNF232, ZNF24, ZNF263, ZNF394, ZNF396, ZNF397, ZNF445, ZNF449, ZSCAN18, ZSCAN21, ZSCAN22, ZSCAN23, ZSCAN25,
ZSCAN29, ZSCAN30, ZSCAN32

Gene set: ZSCAN20
